# mitochondrial translational initiation

Organism: Sus scrofa
Source: Gene Ontology annotations
Aspect: biological process
Evidence codes: IBA biological aspect of ancestor

The process preceding formation of the peptide bond between the first two amino acids of a protein in a mitochondrion. This includes the formation of a complex of the ribosome, mRNA, and an initiation complex that contains the first aminoacyl-tRNA.

Genes annotated directly (1):
- MTIF3 (mitochondrial translational initiation factor 3): involved in, IBA

Identifier: GO:0070124
Synonyms: mitochondrial translation initiation
Parent terms: is a translational initiation; part of mitochondrial translation
